Organism: Homo sapiens
Source: miEAA, NPInter mature

microRNAs (17):
hsa-miR-126-3p, hsa-miR-133a-3p, hsa-miR-133b, hsa-miR-1825, hsa-miR-20a-3p, hsa-miR-223-3p, hsa-miR-367-3p, hsa-miR-374a-3p, hsa-miR-374b-3p, hsa-miR-378a-3p, hsa-miR-378b, hsa-miR-378c, hsa-miR-422a, hsa-miR-4286, hsa-miR-509-3p, hsa-miR-577, hsa-miR-944

microRNA set: SGCB
